Organism: Danio rerio
Source: FishEnrichr library Phenotype GeneRIF Predicted zscore
Set type: genes predicted for the term from their co-expression with genes already linked to it

Genes (85):
ajuba, akap12b, akt2, alcamb, amotl2a, apela, arf1, bmp2b, bms1, ccnd1, cdkn1ca, cemip2, cers2b, ctcf, ddx39ab, dkc1, dld, dvl2, efnb2b, elavl1a, ephb4b, esco2, etv4, ewsr1a, fbl,
fgf3, fgfr1a, foxa3, fzd7a, fzd7b, gar1, gata6, gpc4, gsc, gspt1l, hcfc1a, hdac1, her1, her8a, hes3, id1, igf2bp1, ism1, krt8, lamb1a, lfng, lft1, metap2b, ncaph, nog1,
nucleolin, otx2a, panx1a, pard6gb, pes1, pou5f3, prim1, rac1a, rad21a, rarab, rbmx, ror2, ruvbl2, ryk, sae1, sall4, selenoh, sfrp1a, slc43a1a, smarca4a, smo, snai1a, snu13b, sox11a, sox11b,
sox3, ssrp1a, stm, tbx16, tp53, vangl2, wls, wnt5b, yap1, ybx1

Set: ectodermal cell
